Gene set: SMAD1 18555785 Chip-Seq ESCs Mouse
Species: Mus musculus
Database: Enrichr library ChEA 2022
Study: PMID:18555785
Set type: target genes near binding peaks of a transcription factor in ChIP experiments
Resource: https://maayanlab.cloud/chea3/

Genes (1483):
Cul3, Napb, Sdcbp2, Vps18, Wdr76, Astn1, Lhx2, Gtf3c4, Stxbp1, Lipt1, Bok, Prg4, Abtb2, Kcnj9, Rfx8, Ankmy1, Fbxo3, Xrn2, Slc27a2, Npas2, Fcer1a, Shf, Serpinb13, Inpp1, Twist2,
Dpt, Prokr2, Bhlhe23, Crp, Mrpl15, Pask, Nop10, Ggt7, Scyl3, Slc45a3, Mark1, Rtf1, Klf7, Rgs16, Spocd1, Sox17, Il15ra, Bbs5, Atp1a2, Duox1, P2ry1, Nfasc, Crb1, Slc28a2, Depdc7,
Sstr4, Wfdc12, Sp140, Tiprl, B3galt2, Qser1, Idh1, Pcp4l1, Surf4, Neurog2, Phyhd1, Acbd3, Gcg, Gmeb2, Stx6, Trpm7, Mrps9, Hey1, Hdac4, Prnd, Lactb2, Acss2, Icos, Rbm17, Ttll4,
Rnasel, Rpl31, Bmp2, Stk4, Dlgap4, Snrpb2, Tnn, Zdhhc5, Kcnip3, Rgs13, Blzf1, Ddr2, Eif5b, Rtel1, Prkcq, Atp6v1h, Creg1, Slc19a2, Ovol2, Slc24a3, Ptprt, Cerkl, Cep350, Ncf2, Cnih3,
Kdsr, Cntn2, Dtwd1, Abca12, Cyb5r1, Timm17a, Ncoa3, Il18rap, Lrrc52, Lemd1, Terf1, Fastkd2, Sema4c, Lad1, Rnf149, Ikbke, Rsu1, Tsen15, Adcy10, Gigyf2, Gpr37l1, Serinc4, Ccl20, Pla2g4d, Rrp15,
Prex2, Cacna1b, Vcpip1, Dph5, Stat4, Tnfsf18, Cryba2, Sctr, Ccnt2, Klhl30, Thsd7b, Dsel, Sgpp2, Bcas1, Alkbh3, Lcmt2, Rc3h1, Actr1b, Fabp12, Rnf152, Phf20, Dis3l2, Spata17, Mall, Bend6,
Slc20a1, Tgm6, Fsip1, Gabpb1, Glb1l, Ptgis, Sox13, Xirp2, Lpgat1, Mpp4, Cst11, Gorasp2, Arfgef1, Plekhb2, Spag16, Tmcc2, Nav1, Serpinb12, Npl, Sirpa, Rabif, Ehd4, Fam20b, Banf2, Serpinb10,
Gins1, Htr2b, Acss1, Slc35d1, Csnk2a1, Trpc4ap, Pdc, Slc30a10, Fkbp1a, Pth2r, Cryga, Frrs1, Etnk2, Sccpdh, Nat10, Vcam1, Olfml2b, Ttll11, Kif26b, Tmem37, Psmb7, Ndufs1, Itln1, Blvra, Jmjd7,
Agfg1, Pam, Tnfaip6, Gpr158, Mov10, Kmo, Lmbrd1, Ildr2, Dcaf8, Scly, Atrn, Mpz, Tgm5, Apoa2, Pecr, Dynlrb1, Vav2, Rgs20, Mal, Tpp2, Rhov, Hspe1, Zbtb46, Xpr1, Eps15,
Cyp20a1, Fcamr, Ptgs1, Sgk3, Mavs, Itga4, Pgap1, Vps45, Prrx1, Ppil3, Mrps5, Lgr6, Hspa14, Atf6, Lancl1, Aspm, Osgepl1, Dtd1, Pfdn2, Angptl1, Dab2ip, Ttpal, Ramp1, Rbm44, Dut,
Stk17b, Ube2w, Phlda3, Egfl7, Bcl2l11, Bend7, Pid1, Nphs2, Ints7, Lbp, Ngf, Spp2, Tet2, Uggt1, Chpf, Sys1, Sdc4, Slc4a11, Ppfia4, Optn, Dusp10, Ptpn4, Kif1a, B3gnt7, Pkp1,
Smyd3, Mgat5, Acbd6, St8sia6, Neu4, Pik3c2b, Tox2, Itpa, Slc4a3, Pld5, Marco, Cdc73, Ankar, Plcd4, Tmem87a, Kctd18, Hspa12b, Qsox2, Madd, Ccdc34, Lamc1, Csrnp3, Spint4, Cr1l, Lrrn2,
Rims1, Ier5, Adora3, Slamf8, Top1, Rab23, Il2ra, Dusp12, Xkr4, Fmo2, Ptprc, Acbd7, Mdh1b, Ism1, Ldlrad3, Teddm1a, Zap70, Ppp1r14d, Il1b, Uxs1, Nfkb1, Pole, Med13l, Sf3b1, Crls1,
Dock10, Unc80, Armc9, Nhlh1, Pnkd, Dtl, Dcaf6, Cxcr1, Apip, Apcs, Il1rl2, Ube2t, Snap23, Lamc2, Tmem185b, Gad2, Tmem87b, Ipo9, Bzw1, Shc4, Anapc1, Ppp1r15b, Xrcc5, Ptgs2, Cpxm1,
Plekha6, Lrp1b, Myh7b, Pde6d, Ptprn, Ccdc150, F5, Aven, Mgat4a, Gmppa, Atp6v1g3, Clasp1, Dpp10, Pip4k2a, Slc1a2, Cst7, Slc7a11, Pkp4, Mgst3, Fam174a, Qsox1, Tor1aip2, Tagln2, Spint1, Farsb,
Slco4c1, Lin9, Nfatc2, Kcnt1, Crygc, Rwdd3, Nvl, Slc5a12, Lin7c, Kcnq2, Arhgef4, Pdrg1, Ddx18, Gal3st2, Ralgapb, Tgfbrap1, Rabgap1l, Als2, Plcg1, Pigr, Lpin3, Fjx1, Lct, Cenpl, Flrt3,
Nsl1, Pigc, Asxl1, Rap1a, Nucks1, Parp1, Srp14, Cnnm4, Serpinb8, Inpp4a, Chi3l1, Smox, Fcgr2b, Ptgds, Epha4, Stk11ip, Ell3, Txndc9, Itm2c, Asb1, E2f1, Slc30a4, Gpbar1, Ptma, Gpr52,
Siglec1, Slco5a1, Vil1, Bub1, Ccndbp1, Rpp38, F11r, Traf5, Bcl10, Crnn, Ift54, Cflar, Nphp1, Tbc1d20, Atf3, Tbc1d8, Ogfrl1, Elf3, Chrng, Cyp27a1, C1ql3, Arid5a, Tmx4, Imp4, Cnga3,
Pdhx, Tubgcp4, Ankrd45, Ubac1, Pygb, Mstn, Vim, Serpinb7, Usp21, Sec16b, Pkhd1, Slc35h1, Rd3, Dbi, Dhx9, Rp1, Spg11, Nuf2, Fam124b, Snx16, Kcna10, Ap1s3, Gpr155, Trim69, Nek6,
Slc12a6, Kcnk2, Serpinb11, Ndufa10, B3gat2, Cse1l, Edem2, Agap1, Frzb, Cst3, Crygd, Kcnt2, Nos1ap, Nkx2-4, Arpc5, Nif3l1, Cxcr4, Il1r1, Kifap3, Eid1, Dsn1, Tmem131, Prox1, Aamp, Tram1,
Gapvd1, Ergic3, Sumo1, Fndc3b, Hs6st1, Adra1d, Cab39, Fzd7, Nenf, Fgf7, Lrp4, Med27, Crispld1, Itpripl1, Phtf1, Arl4c, Mreg, Itih2, Notch1, Xkr7, Ctse, Lpcat4, Serpinc1, Sack1c, Ugt1a10,
Hck, Cd44, Rgs8, Rbl1, Cops2, Prr5l, Gdap1l1, Mpped2, Acmsd, Rbm12, Cops5, Ltk, Dennd1b, Lypla1, Sulf2, Tmem9, Matn4, Ctla4, Vapb, Ass1, Rgs2, Acvr1c, Nkx2-2, Nop58, Gfra4,
Ankrd44, Fam163a, Sft2d2, Ctdspl2, Lin54, Mmp9, Rasal2, Slamf6, Abl2, Ubr1, Ier5l, Gpat2, Strbp, Avp, Fam110a, Boll, Gpr45, Clk1, Pikfyve, Ankrd23, Necab3, Nmur1, Traf1, Catsper2, Gorab,
Tmem14a, Wdfy1, Barhl1, Myog, Gdap1, Wnt6, Fcer1g, Prss12, Col20a1, Neu2, Kcnj10, Bcs1l, Cep250, Srgap2, Ctdsp1, Tyro3, Fibin, Kcnj13, Dnajc24, Ptpn14, Vangl2, Trmt6, Aldh9a1, Tmem81, Mbd5,
Eif4e, Nr5a2, Batf3, Msc, Fam76a, Nckap5, Aox1, Gnas, Gsta3, Tmem63a, Eng, Qtman, Tsn, Ndufs2, Stard7, Blcap, Pla2g4e, Elp4, Slc19a3, Slc23a2, Rassf5, Mybl2, Stk39, Atp2b4, Capn2,
Rgs18, Cfh, Kif14, Trpm8, Chrnd, Golt1a, Pck1, Tmem183a, Aff3, Il19, Elf5, Angpt4, Smyd2, Camsap1, Rgs4, Tstd1, Fmod, Zbtb37, Pter, Opn3, Cdh20, Hsd17b7, Arpc2, Pdk1, Slc41a1,
Cnnm3, Fmo3, Slc16a1, Nab1, Nfyc, Slc67a2, Crygb, Copa, Mr1, Kcnq5, Il10, Rap1gds1, Acvr2a, Cd247, Cr2, Klhdc9, Acot8, Hnrnpa3, Pard3b, Ak5, Snx5, Nppc, Unc50, Galnt13, Zer1,
Kcnb2, Adra2b, Rnf2, Gpc1, Pdcl3, Smg7, Tdrd5, Adrm1, Cnn3, Celf2, Actc1, Gata5, Wdr47, Grem1, Ptf1a, Prrg4, Rhbdd1, Cdk15, Pign, Pdyn, Srxn1, Sall4, Pou2f1, Ncaph, Gpa33,
Scai, Abca2, Mlph, Psen2, Efhd1, Psd4, Rassf2, Serpinb2, Ptp4a1, Dlx2, C1ql2, Acbd5, Aim2, Ppp1r7, Fcrla, Gpr176, Atg4b, Ubox5, Tnp1, Ralgps2, Spats2l, Tmem163, Cd93, Plk4, Srp9,
Igsf3, Insm1, Rrbp1, Pax6, Trim32, Slc39a12, Olfm3, Gpr25, Nrp2, Fap, Pms1, Fam78b, Scg5, Dnm3, Mcm6, Ube2f, Elmo2, Ngef, Pofut1, Dpp4, Fam178b, Bivm, Uck2, Rag2, Wipf1,
Chml, Rpl7, Adhfe1, Zfhx4, Cops7b, Ganc, Dner, Wdr64, Creb1, Rdh10, Btg2, Drc8, Capn10, Zbp1, Igfbp2, Rufy4, Cd55, Snph, Apobec4, Pitx2, Phyh, Lsm14b, Lmo2, Rag1, Avpr1b,
Thap4, Map1lc3a, Spred1, Cubn, Khdrbs2, Actr3, Trak2, Alpi, Fmo4, Kif18a, Ppp1r16b, Sord, Nck2, Plxdc2, Cdh4, Cacna1s, Pdcd1, Lman2l, Myo1b, Exd1, Ercc5, Tatdn3, Ppp6c, Coq10b, Slc2a9,
Stradb, Rcn1, Otor, Il1a, Pi15, Vstm2l, Tanc1, Tmem198, Cyp7b1, Cdk18, Vma22, Usp50, Slc11a1, Romo1, Uap1, Igsf9, Carf, Vamp4, Mdm4, Sohlh1, Satb2, Lamb3, Cbfa2t2, Jph1, Inhbb,
Cdh7, Mars2, Bfsp1, Dstyk, Cfc1, Stk35, Kdm5b, Secisbp2l, Nxph2, Ugt1a9, Capn3, Shisa4, Ahctf1, Ppox, Vash2, Myoc, Tm4sf20, Stom, Adam23, Itga6, Gin1, Cytip, Col3a1, Mmadhc, Lypd6b,
Zranb3, Cxcr2, Mixl1, Eif2a, Neurl3, Ncoa5, Zcchc2, Nit1, Fam98b, Trim44, Stau1, Tnfrsf11a, Nrarp, Fev, Pcna, Sptlc3, Src, Arfgef2, Chchd5, Tfb2m, Rpusd2, Sh2d2a, Eif2s2, Snrpe, Plcb1,
Cd48, Insig2, Cacnb4, Fn1, Plcl1, Dst, Dnmt3b, Sec24b, Glrx2, Cstf3, Plekhm3, F13b, Dnajc6, Igfbp5, Mrps14, Fshb, Stam, Rad51, Gulp1, Pla2g4f, Tcf15, Nme7, Mogat1, Rxrg, Sh3bp4,
Mff, Gpcpd1, Pfkfb2, Arhgap15, Magi3, Nms, Gss, Prlh, Mylk2, Adipor1, Il17f, Ephx1, Chrna4, Bmp8a, Rcsd1, Yod1, Paqr8, Bcl2, Mafb, Cdan1, Cdk5r2, Fcrlb, Meis2, Zdbf2, Ptpn18,
Slc39a10, Cd101, Mfsd6, Pfkfb3, Dlgap3, Trpa1, Pou3f3, Mitd1, Dnpep, Atp1a4, Ptges, Bdnf, Cops8, Cspp1, Slc9a4, Ccdc73, Rspo4, Osbpl2, Pappa2, Mageb3, Qrfp, Ttc21b, Arhgap30, Optc, Tsga10,
Irf6, Pbx1, Vps39, Arhgap11a, Rcor3, Otos, Eif2d, Aqr, Rpn2, Slc17a9, Zan, Ralgds, Fam117b, Col4a4, Atg16l1, Nek2, Zbtb41, Txnip, Snrpb, Pcmtd1, Pabpc1l, Tor3a, Fmnl2, Scn7a, Grem2,
Commd9, Tcea1, Rbpjl, Hao1, Creg2, Rab17, Cnr1, Map4k4, Pmepa1, Chst14, Ankrd39, Kif5c, Lefty1, Gca, Sulf1, Sele, Gbx2, Fbxo28, Chrna1, Phlpp1, Mapre1, Lypd1, Ica1l, Hsd11b1, Muc15,
Nup188, Des, Nfe2l2, Rps6kc1, Mcm3, Mrps26, Hlx, Stk36, Kif21b, Cd46, Ckap2l, Asb18, Sdccag8, Glul, Arl8a, Dytn, Camk1d, Lrrc55, Mcoln2, Bard1, Ino80d, Gtf3c5, Ecel1, Tns1, Adam30,
Zbtb34, Mkks, Dgkd, Scg2, Duoxa2, Ppp1r12b, Degs1, Zc3h11a, Sag, Cdh22, Atp1b1, Prnp, Immp1l, Setx, Speg, Exo1, Rgl1, Angel2, Ufc1, Csrp1, Stat1, Kcne4, Mettl13, Raly, Espnl,
B4galt3, Igsf8, Arl5a, Capn8, Cenpf, Plch2, Slc9a2, Rapgef1, Slamf7, Slamf1, Usp40, Tmco1, Dusp23, Tnr, Ikzf2, Cept1, Rnpep, Vps4b, Hnrnpu, Eeig1, Mrpl30, Fubp3, Tmem182, Vsx1, Tspan5,
Fbn1, Eif3m, Scand1, Nbeal1, Ralyl, Klhl12, Rpe, Hipk3, Obsl1, Tm9sf4, Rprd1b, Rbbp5, Fhl2, Lmod1, Sp100, Pet117, Tmem70, Svep1, Stau2, Sun5, Chgb, Phf3, Xcl1, Ccdc93, Rpl37a,
Gpr35, Ncoa2, Cpa6, Col4a3, Ino80, Pigm, Hrh3, Cat, Lonrf2, Arl5b, Ano7, Ccdc32, Cybrd1, Enah, Pla2g4b, Wdr12, Ppip5k1, Fermt1, Ly96, Serpinb5, Cenpb, Zc3h8, Cnih4, Il24, Mapkbp1,
Tnni1, Uhmk1, Dedd, Cbln4, Thbs1, Sell, Golga1, Lbr, Cd34, Trim33, Gdf5, Pex19, Lhx6, Cd244a, Tmbim1, Prdx6, Pamr1, Farp2, Slamf9, Pbx3, Rgs7, Tmem177, Echdc3, Atp1a1, Pax3,
Cdc42bpa, St8sia4, Gpatch2, Ndufb3, Vsig8, Hecw2, Frem2, Eeig2, Wt1, Acadl, Cnst, Rpl34, Rab3gap2, Kcna4, Msrb2, Rgs1, Nop56, Thbd, Gatm, Rasgrp1, Itga8, Tcp11l1, Il20, Lmx1a, Ccdc121,
Lhx9, Calcrl, Ucma, Cdh19, Ncoa6, Lyg2, Zfand2b, En1, Gpr55, Fbxo36, Lamc3, Prpf18, Snap25, Zdhhc12, Stam2, Wnt10a, Camk1g, Nhej1, Gtf3c3, Casq1, Ciao1, Wfdc8, Hdlbp, Kctd3, Clip1,
Chd6, Cep170, Casp8, Fam168b, Ahcy, Wdr26, Sertad4, Cacybp, Cadm3, Chrm5, Cps1, Itch, Cyp24a1, Irs1, Tuba4a, Myl9, Fahd2a, Lgsn, Trip12, Oprk1, Slc40a1, Bmpr2, Bpnt1, Ncstn, Tnnt2,
Pak6, Lefty2, Mybl1, Gls, Mapkapk2, Esrrg, Hjurp, Pycr2, Mtx2, Pm20d1, Lhx4, Fzd5, Col19a1, Cfhr1, Frmd4a, Tmc2, Fpgs, Tomm34, Dusp2, Frmd5, Eya1, Pcsk2, Uchl5, Dnajb2, Cox5b,
Cacna1e, Slc24a5, Psmd1, Spata3, Rab3gap1, Gjd2, Chac1, Ssb, Ndufaf1, Wdr75, Traf3ip3, Zfp64, Asnsd1, Sema6d, G0s2, Ihh, Stk25, Soat1, Kcna2, Ralb, Ttll7, Hsfy2, Ano3, Il18r1, Egf,
Rxra, Gpr39, Ntng2, Ap4e1, Dnajc5, Erbb4, Jag1, Adora1, Cass4, Sec61a2, Lrig2, Plcb4, Adamts4, Fibcd1, Ttll9, Hhat, Snrnp200, Ryr3, Bag2, Rev1, Eif4e2, Ttbk2, Lyplal1, Prelp, Ivd,
Commd7, Sfmbt2, Zbed6, Serpine2, Col5a2, Ugt1a5, Kynu, Tnfsf4, St6galnac3, Pogk, Resp18, Slc26a9, Scn9a, B4galt5, Sntg1, Tmeff2, Angptl2, Dyrk3, Fbln7, Itih5, Npbwr1, Klhdc8a, Bbox1, Noxa1, Abcb6,
Mga, Steap3, Il1rl1, Tgm2, Nusap1, Ivns1abp, Abi2, Cfi, Eif3j1, Rgs5, Klhl20, Eya2, Elk4, Ttl, Bmf, Ccnyl1, Ralgapa2, Tor1b, Rnf24, Ly9, Mrpl44, Tasp1, Lepr, Fmn1, Hmcn1,
Rps21, Lgr4, Lrrfip1, Nxt1, Cd28, Sel1l2, Per2, Lama5, Tbx19, Acp2, Mybph, Brd3, Cdk5rap1, Manbal, Akt3, Ifi209, Cpb1, Syt14, Tlk1, Rnd3, Disp2, Smarcal1, Kcnh1, Edn3, Hspd1,
Rnpepl1, Syt2, Zmynd8, Ehf, Slc35f5, Dnajc1, Sdhc, Ush2a, Nr5a1, Efhc1, Bub1b, Kif16b, Acoxl, Atic, Tram2, Ifi211, Fam72a, Uck1, Fmn2, Myl1, Rims4, Sned1, Col9a1, Usf1, Hes6,
Smap1, Slc2a10, Nuak2, Rb1cc1, Il1r2, Fam171a1, Ugt1a1, Ccdc141, Sgk2, Mastl, Tpr, Ppp2r5a, Susd4, Prdm14, Kin, Prkag3, Eif2ak4, Selp, Tgfb2, Fam135a, Itpkb, Bbs7, Zfyve19, Itgav, Ubxn4,
Lrrc57, Lax1, Ctcfl, Btbd3, Lyg1, Gpr161, Neb, Hdc, Ppip5k2, Tada1, Agxt, Caprin1, Traf6, Raph1, Psmd14, Ythdf3, Naa20, Gli2, Nmnat2, R3hdm1, C1qtnf4, Dars2, Nsfl1c, Chit1, Ddx59,
Nr1i3, Slc27a4, Atp8b4, Galk2, Il17a, Upp2, Edem3, Pla2g4a, Cd84, Sp110, Fcrl6, Bahd1, Pax1, Xkr9, Nek7, Lrsam1, Mael, Kcnk15, Inpp5d, Phc3, Sphkap, Ptpn7, Prim2, Plxna2, Vwc2l,
Fmo1, Nmi, Chst10, Trdmt1, Kcng1, Mpzl1, St18, Kiss1
